nose movement decreased WBPhenotype:0002302
Caenorhabditis elegans, WormEnrichr library Phenotypes WormBase 2018

Set type: genes associated with a phenotype

Genes (27):
- 21ur-14100 (ncRNA)
- 21ur-2262 (ncRNA)
- 21ur-4260 (ncRNA)
- 21ur-4646 (ncRNA)
- 21ur-5158 (ncRNA)
- 21ur-7268 (ncRNA)
- 21ur-8078 (ncRNA)
- acr-14 (AcetylCholine Receptor)
- daf-5 (Ski protein homolog)
- dop-2 (Dopamine receptor 2)
- egl-17 (uncharacterized protein)
- egl-23 (Potassium channel domain-containing protein)
- egl-28
- egl-36 (Potassium voltage-gated channel protein egl-36)
- egl-44 (TEA domain-containing protein;Transcription enhancer factor-like protein egl-44)
- egl-50
- egl-8 (1-phosphatidylinositol 4,5-bisphosphate phosphodiesterase;1-phosphatidylinositol 4,5-bisphosphate phosphodiesterase beta egl-8;Phosphoinositide phospholipase C)
- ins-18 (INSulin related)
- lin-39 (Homeobox protein lin-39)
- npr-12 (G-protein coupled receptors family 1 profile domain-containing protein)
- pcca-1 (Propionyl-CoA carboxylase alpha chain, mitochondrial)
- pkc-1 (Protein kinase C;Protein kinase C-like 1B)
- unc-18 (Acetylcholine regulator unc-18)
- unc-31 (Calcium-dependent secretion activator)
- unc-77 (Sodium leak channel NALCN)
- unc-79 (Uncoordinated protein 79)
- unc-8 (Degenerin unc-8)
